Menkes disease
Caenorhabditis elegans, Alliance of Genome Resources disease annotations

An inherited disorder of copper metabolism transmitted as an X-linked trait and characterized by the infantile onset of HYPOTHERMIA, feeding difficulties, hypotonia, SEIZURES, bony deformities, pili torti (twisted hair), and severely impaired intellectual development. Defective copper transport across plasma and endoplasmic reticulum membranes results in copper being unavailable for the synthesis of several copper containing enzymes, including PROTEIN-LYSINE 6-OXIDASE; CERULOPLASMIN; and SUPEROXIDE DISMUTASE. Pathologic changes include defects in arterial elastin, neuronal loss, and gliosis. (From Menkes, Textbook of Child Neurology, 5th ed, p125)

Identifier: DOID:1838
Synonyms: congenital hypocupremia; congenital hypocupremias; copper transport disease; kinky hair disease; kinky hair diseases; kinky hair syndrome
Parent terms: is a syndrome; is a hair disease; is a metal metabolism disorder; is a Metabolic Brain Diseases, Inborn; is a X-Linked Intellectual Developmental Disorders
Evidence codes: IEA electronic annotation; IMP mutant phenotype

Associated genes (2):
- lin-23 (F-box domain-containing protein;F-box/WD repeat-containing protein lin-23): implicated via orthology, IEA based on slmb (Dme)
- cua-1 (P-type Cu(+) transporter): implicated via orthology, IEA based on ATP7 (Dme), ATP7A (Hsa), Atp7a (Mmu), CCC2 (Sce), atp7a (Dre; IEA based on ATP7A (Hsa) | implicated, IMP (ok904) PMID:27881675; IMP PMID:27881675
